Organism: Homo sapiens
Source: Enrichr library DisGeNET
Set type: genes associated with a disease
Resource: https://www.disgenet.org

Genes (128):
ABCA4, ABL1, ADM, AHR, ALX3, APP, BCL2, BHMT2, BMP2, BMP4, BNC2, CASK, CBFB, CDKN1B, CDKN1C, CHD7, CHUK, CIB1, COL11A1, COL11A2, COL2A1, CTNNB1, CTSL, CXCR4, CYP1A2,
CYP24A1, DCD, DLG1, DLX5, DLX6, EGF, ESR1, ETS1, EVC2, F13A1, F7, FAF1, FGF10, FGF2, FGF3, FGF7, FGF8, FGF9, FGFR1, FGFR2, FGFR3, FOXC2, FOXE1, FOXF2, FZD4,
GABRB3, GAL, GAS1, GLI2, GRHL3, GSTM1, GSTT1, HMGB1, IL10, IL18, IL1A, IL1B, IRF6, KDM6A, KIF7, LBX1, MAFB, MIR140, MN1, MNT, MRC1, MSX1, MTHFR, MTHFS, MTR,
MTTP, MYC, NEDD4L, NHLH1, NOS3, NOTCH1, NXF2, NXF3, OSR2, PDGFC, PDGFRA, PDS5B, PGR, PIF1, PTCH1, RARA, RARG, RBM10, RBP4, RPL5, RYK, SATB2, SC5D, SHH, SIM2,
SLC19A1, SLC2A9, SLC32A1, SMOC1, SOX11, SOX9, SPAG9, SPP1, SPRY2, SRGN, SUMO1, TBX1, TBX22, TGFA, TGFB1, TGFB2, TGFB3, TGFBR2, TKTL1, TNFRSF11B, TNS1, TP53, TP63, TTF2, TTR,
TYMS, WDR1, ZNF385B

Gene list: Cleft palate, isolated
